# somite 24

Organism: Danio rerio
Source: FishEnrichr library Phenotype GeneRIF
Set type: genes linked to the term through PubMed papers that mention both

Genes (11):
- aqp8a.1 (aquaporin 8a, tandem duplicate 1)
- crebbp
- en1a (engrailed homeobox 1a)
- gpx4a (glutathione peroxidase 4a)
- gpx4b (glutathione peroxidase 4b)
- klf8 (KLF transcription factor 8)
- nr2f1a (nuclear receptor subfamily 2, group F, member 1a)
- rbm24a (RNA binding motif protein 24a)
- rbm24b (RNA binding motif protein 24b)
- slc7a6os (solute carrier family 7 member 6 opposite strand)
- spaw (southpaw)
